Relations of Homo sapiens TRIM16L in curated interaction databases, through Pathway Commons

TRIM16L interacts with ABHD17B (IntAct/BioGRID) [PMID 28514442, 33961781]; CCDC22 (IntAct/BioGRID) [PMID 28514442, 33961781]; CD46 (IntAct/BioGRID) [PMID 28514442]; CFTR (IntAct) [PMID 35156780]; COMMD1 (IntAct/BioGRID) [PMID 28514442, 33961781]; COMMD2 (IntAct/BioGRID) [PMID 28514442, 33961781]; COMMD3 (IntAct/BioGRID) [PMID 28514442, 33961781]; DDX39A (BioGRID) [PMID 32393512]; DNAJB5 (IntAct/BioGRID) [PMID 28514442, 33961781]; HSPA8 (IntAct/BioGRID) [PMID 28514442, 33961781]; RIN3 (IntAct) [PMID 31413325]; SFXN3 (IntAct/BioGRID) [PMID 28514442, 33961781]; TRIM16 (IntAct/BioGRID) [PMID 26186194, 28514442, 33961781]; TRIM67 (BioGRID) [PMID 36215168].